# ion binding (part 1 of 2)

Organism: Homo sapiens
Source: Harmonizome dataset GO Molecular Function Annotations 2015
Set type: molecular function

Interacting selectively and non-covalently with ions, charged atoms or groups of atoms. (Gene Ontology, GO_0043167)

Genes (5815):
ENTPD7, ZNF672, TRIM72, LCP1, CPA4, ZNF331, NLRP6, VAV2, ZNF571, RSPO1, AK3, LARS2, PCDH20, S100A2, SC5D, STEAP1, TYW1B, ANKK1, BSN, ZNF610, CHST14, TCHH, GMPR2, UNK, NAXD,
POPDC1, GPR39, RNF7, ZNF398, QPCT, PRKACG, THBS4, ARL3, RRAGC, TRIM14, NANOS2, ZSWIM7, IKZF3, ZNF582, HNRNPU, DDR1, JCHAIN, PDE6B, ZMYM3, SPTAN1, CNGB3, ALAS1, ABLIM3, SNX5, ZFYVE16,
CAMK1G, SDF4, FMO4, CLCN7, NSMAF, SNCA, DYTN, RORC, PLA2G2E, CLCA4, RAB9B, RNF212B, THAP11, TENT2, CTPS1, EPHB6, GIMAP2, ADSS2, SMAD1, PROC, ZNF277, CYP2A6, UHMK1, EGLN3, GIMAP4,
RNF169, PIP5K1A, TRIM56, NRP2, ZNF680, EFCAB7, CHORDC1, UCKL1, ITGA1, DPEP3, EYA1, SUZ12, PNLIP, CCDC47, VIL1, UBR5, RNF114, CLCN6, HSD17B12, PDLIM2, ZNF18, ABCA9, TGFB1I1, KIF25, RNF166,
LMLN, IDH3A, ZBTB35, MTRR, ZMAT4, PRPS1, CYTH3, USP19, ACSS2, ZNF668, IP6K2, ADAM11, ZXDC, SLC30A8, DIDO1, LIMK2, ZNF433, NR1I3, PAK4, GPC5, RHOQ, SORBS2, PDE1B, CYP2J2, RPS6KB2,
SF3A3, SIRT6, ZFHX3, ACTR2, ADCY6, DICER1, APOBEC3G, TRIM8, ALOX15B, MYL4, HSPA12A, CAPN2, ERBB2, APOBEC3F, GTPBP6, CYBB, ZNF575, PLEKHA5, EBF1, ZBTB26, FGD1, AURKA, NAALADL1, ZNF513, ARL4A,
AGPS, FABP3, NIN, PAPOLA, CRABP1, XRCC6, PGLYRP4, DPH6, GSTM1, GPC2, SNX18, RAB7B, NLRP3, GPX4, HSPE1-MOB4, ZNF782, ZNF418, RUNX2, ADO, BUB1B, PTK2B, OPLAH, ALKBH4, FARSA, ADAMTS4,
ZNF284, ZNF519, ZBTB18, CABP4, OTOP3, ZNF302, LONP1, SCAF11, RHOT2, CXCL11, ZNF253, THAP12, ASAP3, ALOX5AP, ATP8B1, PHRF1, S100A3, CSRP2, CHD4, APOC1, ZNF76, PRPSAP1, PRSS3, PHF7, PRKD2,
MYL12B, ARSB, TATDN3, ZNF16, DDX19A, TNFRSF11A, MKRN3, NRBP1, ZC3H7B, DUS1L, UNC13C, DOC2A, PPIP5K1, THBD, RAB10, ZNF546, ZC3H12A, ATP6AP1, ZNF426, LYST, PDE8B, SEPTIN7, SLC25A25, KIF20B, SYT3,
PPM1D, PSTK, NELL1, SYT14, ARL6, UBE2B, ZBED2, ADGRV1, SOAT2, RPS6KA3, SGCE, TRIML1, TNFAIP3, EFHD2, DYNC1LI1, RPH3A, SLC19A1, PLD2, HSPA9, EPHB4, GSS, PHF20, KLF9, ILF2, ZNF335,
RIPK3, KIF1C, APOA1, ZCCHC24, CDH3, RHOT1, GALNT8, WDR45B, NOS3, ZGRF1, ARSJ, ADA2, ZNF654, HINFP, CTCF, TRIM28, NFX1, ACSS1, UBE2J1, ZSCAN23, FGFBP3, AKR1C1, STEAP3, PCDHGA5, RORA,
AGBL3, EARS2, DRD2, PLA2G5, PHLPP1, ABL1, ADAP1, ERAP2, GNA11, ZNF423, ZNF549, CCN2, SESTD1, RYBP, ZBTB45, RAB18, AGAP1, LIG1, PCDHGB3, FYCO1, RFPL4B, BMS1, GLYCTK, MAPK9, MAP3K2,
NRAP, TSSK1B, CNGA2, RLF, NUDT1, CYP2E1, MYL10, ZNF548, GUCY2F, BBS10, ZNF30, MGST1, GATAD2A, UBE2Q2, ZDHHC4, DDX21, NRDC, KIF3C, ITPR2, CACNA1B, MTF2, ZNF135, UBE2G2, CCL2, ZCCHC7,
RAPGEF2, ZNF639, HRAS, ARL11, PTX4, CLK1, GALNT15, DAG1, CHEK2, MAPK15, MYO5A, FEN1, MCF2L, PDE11A, CDK11A, SNAI1, FOXP4, HBS1L, ZNF736, DNAH2, ZNF749, NR2C2, ZNF395, HTR1F, EEFSEC,
DPH3P1, PRR3, PLAGL2, HTR1D, MGAT5B, CISD1, UBE2J2, CA12, TRIM54, CALN1, TCF20, ZNF248, RAB35, TAP1, PADI3, TRIO, MTMR3, CAPN9, TRIM43B, B3GAT3, RECQL4, TOR2A, CACNA1E, SMYD4, RUNX1T1,
TRIM17, DDX20, ATP10B, ULK2, ACP5, CYTH2, ADAM18, SORD, ZNF506, INSRR, AOX1, LMO4, DDX11, HMGCR, F7, NUFIP1, GSTM4, PPP3R1, PEPD, ZNF37A, HADH, IDO2, IKZF5, GALNT12, YTHDC2,
CACNA1S, ZNF343, ABCB4, MMAA, TRPV4, UBE2M, CCL23, ZNF786, TKTL1, RNF186, ZNF843, KSR1, CDK1, FBXL5, EHMT2, PXN, PKDCC, DHODH, WDFY3, ZNF614, PEF1, NUP42, RASD2, MGAT1, ITGA2B,
ZNF197, SALL2, SLFN12L, FARS2, SERPIND1, PAPPA, QTRT2, CADPS, SOAT1, SLC9A1, AKT1, MEGF6, MID2, PCDHB14, HFM1, ITGB1, FXN, NHLRC1, ZNF576, PCGF3, ZNF490, ITPKA, RNF183, ZNF551, ESR2,
CPXM2, AARS1, NT5DC2, DDX46, NOAZFP, ZNF451, PAPOLB, LCN12, SHPK, SRP54, SCUBE1, TRIM11, ADH7, SMARCAD1, METTL17, PRKD1, SNX24, TRIM52, ZNF470, THAP6, ARFGAP2, CRY2, TRIM74, GLRA2, PSD,
MAP3K10, PLOD3, RAP1A, RFFL, LMO1, ZNF419, ACAP2, ZNF652, MT1M, THNSL2, SEPTIN11, ACAD10, ZNF260, PTGS2, ZBBX, GFI1B, EP400, RIMKLB, RAB1B, CANT1, RSAD2, PCGF6, ACSM4, MASP2, B3GNT1,
TLK2, PRICKLE2, ITGB2, ZNF641, SEC24C, SPTLC2, FBXO43, TPX2, HDC, ZNF527, UBR4, POC1B-GALNT4, FHL2, AGAP4, PEG3, ATP2B4, ALPK1, LRP1, SEPTIN3, ASNS, DUS4L, WARS2, PANK4, ZNF592, CKB,
CYP1A2, TRIM55, MPIG6B, TRIM21, SIRT3, MYSM1, NDUFAB1, PCDHGB6, RRAGB, ASGR1, CRIP3, ZNF132, TPH2, ZRANB2, KATNA1, FREM1, MARCHF11, EYS, RNF130, ENDOG, PGF, TXNRD2, ACACA, RNF111, RRM2B,
ADAMTS13, PTK6, IHH, RPS27L, NLRP7, ZNF93, ZNF311, MVD, PELO, ADGRE5, CDKL2, HMOX1, ZFP64, ADGRE1, PNMA3, ARFIP2, CLCNKB, PXDN, TRIM58, TSSK4, MAPKAPK5, ETNK2, GLRA3, ZCWPW2, PPM1N,
COMMD1, RIT2, ATP13A5, ITPR1, RAB11A, ZNF750, PTGIS, UBE2E1, MAPK1, DCAKD, MTG2, PDGFRB, S100A9, RAB12, ANXA7, ZNF212, UCK1, RNF19A, GATA2, UBE2F, ZNF142, KIF2C, ZNF397, CDO1, ZSCAN10,
METAP1D, ZFAND2A, ZFAND1, CCBE1, HBD, XPNPEP2, CBLL1, GSK3B, GALNTL6, KCNIP2, DGKE, TRIM23, LDLRAP1, GPC3, LIAS, ZNF221, RAD50, MYLIP, MFN2, FBN2, CELA1, MERTK, PLA2G4E, GOT1, PDLIM4,
IQGAP2, SPTA1, EFEMP1, JADE2, ALOXE3, NUDT2, HPSE2, CXCL6, DST, C1GALT1, B4GALT3, ADCY7, CDH24, NDUFS8, ABCC8, SYT9, GCA, CCT8L2, WIZ, ZNF708, AGBL1, TSNAX, MYO1B, MSS51, PICK1,
TTN, ZMYND19, ZDHHC1, P2RX2, B4GALT1, DLK2, ZNF879, KIF23, CLCN4, ZFYVE21, ARHGAP32, ZNF484, DDX54, PRKCB, TAF3, ACBD6, TP53I3, ZNF280B, LIN28A, TPP1, EIF5, DSG4, HTR2B, USP20, GUCY1A2,
CPPED1, ZNF839, SETDB1, CYP2D6, CAPN3, CACNA1C, TRIB1, PJA1, CYB5R3, TIMM44, CBFA2T2, STK16, ITGAE, RAN, EML1, COL11A2, FRMPD4, ZNF540, MAP3K3, RAB11B, LALBA, REST, RERE, DNLZ, UGT1A1,
ARL8A, ZNF81, CLP1, PIAS2, ZFR2, ADAT3, DROSHA, ZMYND15, PCDHA3, ASS1, PAN3, NME7, IFT22, PAICS, ZNF624, DPYSL3, TNK2, PHKG2, PPM1G, GBP4, RNF181, MYL7, ZFR, ACSM3, AGAP9,
MICU3, ZDHHC24, CYB5R4, MORC1, B4GALT7, SNAP91, TRPC3, RNF10, ZNF526, FES, ORC5, IGHMBP2, NLGN4X, ZNF629, RNF6, SPTLC1, SYT12, GARS1, PGM2, TEX13A, KIF24, ATP13A1, HTN3, CAPN14, CYP4A22,
TNNC2, ZNF808, PHF21B, ZNF501, ENOPH1, PRKX, SMC3, SQSTM1, LPCAT1, NUP153, ATL1, MTHFD2, PARP12, CLK3, ZNF581, YOD1, MYO18A, ZNF98, BDH1, UBE2T, NELL2, ACTB, CERT1, PMP2, ZNF233,
FBP1, DDX51, ZNF558, STARD9, ADH5, MFGE8, ZNF175, AMY2A, MUL1, FCHO2, SPG7, ABCA8, LONP2, DMRT2, ZNF211, MYL1, APOH, ZXDA, HDAC9, UHRF1, PCDHA5, RXRB, NR2E1, RTEL1, SYVN1,
ZNF814, CETN3, CAPN15, PAK1, RNF135, LNX1, CETN1, HTR1E, ATP10A, ADAMTS5, UGT1A4, ARK2C, POLD1, PTEN, DBF4, LTN1, RNASEL, ACAD8, BMX, FAT3, ETFA, ARSI, EIF4A3, AGBL2, MMP8,
ZNF33B, ACSM6, ZNF8, YWHAE, IRGC, SNX12, EGFL7, EPHA10, ZSCAN5A, LDHD, GUCA1B, USP13, KIF27, GNE, RNF187, DGUOK, MCM2, CSGALNACT1, MELTF, MAN1C1, ZFPL1, RNF168, ALDH6A1, SYT5, PNP,
NLRP1, ACTR3, GSPT2, CLCN5, GCK, ERN2, ZNF568, COL10A1, ZNF627, ZNF579, GNAI2, NEURL1B, DDX49, SRSF7, CYP4B1, SLU7, CTSC, PAK6, WNK2, NT5M, TPM4, TRIM47, NOX4, ZKSCAN2, PLD1,
PRKN, DDX3Y, ANKEF1, SIAH1, IP6K1, MEX3C, PCDHGA4, AMFR, ZSWIM5, SAP30L, HENMT1, PTGES, PHOSPHO2, GNPTAB, PRKCZ, NAT10, NLRP9, G2E3, BAZ1B, MICAL3, ZNF304, TRIM6, CCT5, SRXN1, PLEKHM1,
TREX2, ZNF583, ZNF845, CENPE, ARF1, CCN4, GPHN, PAK5, DZANK1, KIF3B, RNF19B, CYP20A1, MT1A, MAPK4, OAS2, PCDHAC1, ZNF606, TTYH1, SMG6, RNF175, RPS29, NEK3, SBK1, CDK12, MTREX,
ZNF441, KIFC3, PLA2G15, ZNF208, ZCCHC13, PKLR, ACAP1, SYT16, GRIN3B, ATP1A3, POLI, ABCC10, CETN2, TKFC, PPP2CB, NBEA, ZNF677, XYLB, SMAP1, ZHX1, ARF6, MRE11, PDLIM3, FBLN1, NT5DC4,
ZNF621, CDK17, F5, AK9, APBA1, TYK2, LIMD1, ZNF107, ZNF275, RECQL5, FBLIM1, GALNT6, PIP4K2C, CXCL10, TRIT1, SMAD2, SELL, CREB5, ENTPD2, EEA1, SIAH2, ATP2B2, ERI2, FAH, CPXCR1,
PRKCSH, WHR1, DDX5, SNX2, IPPK, ZNF280A, SCYL2, POLR3A, OTC, ZNF417, CDA, TOR3A, FOLR3, ZFC3H1, GPC4, OC90, ZNF816, ANXA3, FGFR4, PAM, APIP, CSAD, ZNF440, ZNF625, ZNF764,
PDE1C, RPL22, VSNL1, CA4, MYH4, STK25, TRIM15, DDX50, ING1, ME2, AFG2B, NVL, ATP1A2, MAPK3, HELQ, LHPP, ZNRF4, MET, PINK1, ZBTB46, ZNF41, PARN, ZNF771, COMP, CYP2F1,
NME6, BCS1L, P3H3, ZNF585B, ZNF324, DCAF1, BRAF, EFHC1, RFC4, CACNA1A, MMP19, DEAF1, BRPF3, NR5A1, SMC5, FA2H, ZNF280D, OCM, ZYX, DNA2, ZNF215, SEC23IP, ZNF276, FOLR1, RHOU,
ZFP36, RIOK3, RASGRP4, TGM7, UBR1, PEAK1, MATR3, CDH9, RPS6KC1, GNAS, ZNF512, AEBP1, PRICKLE1, RASL11A, B4GALT4, GRK7, RASAL1, EDEM1, ZNF804A, MARS1, ATOX1, PLK1, HCN1, MBNL2, FGFR1,
WBP4, UQCRFS1, APOBEC4, PKM, ESRRB, KIF18B, TRIM71, STRADB, MYH7B, LIPH, GPN1, CTDSP1, HPRT1, TGFBR2, TRPC6, ROR1, DSTYK, ENDOV, MICALL2, HDAC5, GBP2, STARD5, GCM1, FCER2, RET,
CACNA1F, DNASE1L3, HRH3, ZNF835, AKAP8L, DGKQ, ZGLP1, DECR1, MYO6, MYO9A, RNF222, GLIS1, PRAG1, ZDHHC17, CSNK1G3, REM1, PCDH12, CLCA1, GBF1, PRDM12, ACP7, ZFYVE28, ADAMTS20, MOXD1, LATS1,
CACNA2D4, RNF138, P4HA3, SYN1, TSSK3, ZNF442, UGP2, DPH3, ADARB1, ZNF286A, PRPS2, TAOK1, PIK3C2G, ZNG1F, ZFPM2, GATA1, RNF5, N4BP2, ASPA, PDIK1L, MYLK4, ABO, DMP1, SEPTIN5, ZNF154,
LRRK1, MPPED2, ZNF256, RALA, PRLR, PDXK, MCCC2, TARS3, PDZD8, SERPINA5, CNBP, ZNF488, ZNF382, DDX24, SLC11A2, CRB2, CBLC, MAN1A2, WEE2, GNS, ZNF510, ZNF784, DYNC1H1, ESCO1, CYP39A1,
CHMP1A, RNF122, ZNF688, PRRG2, PCDHGA6, VPS8, RRAS2, CHRNB2, RIOX1, PPP2R3A, IFT27, LHX1, ZNF254, PFKFB2, NUGGC, UBE2O, ESCO2, ARHGAP45, ZNF483, GSN, CTDSP2, BRCC3, CYP3A43, MYO10, ZNF718,
PRKACA, ABCG1, MOCS3, GUCA1C, TRIM39, ZNF385B, LMX1B, NOCT, NUDT8, PPM1L, CIAO2A, PHEX, ZNF511, MARK4, ZNRF3, ZC3H18, ZNF587, CYP2W1, CAPN8, ZNF77, IDH3B, CNOT4, DQX1, PDCD6, MYL2,
GK2, FBXO30, LSG1, SGSH, PCDH11X, ELANE, ING5, TRIM66, RIPK1, ZBTB41, MTA3, CYP24A1, GK5, TWF2, ADAM10, PTGS1, TRIM42, ZNF653, ITGA7, P2RY1, CYLD, TRIM60, HACL1, CTPS2, ZNF286B,
ATP5F1A, PPP1R10, ZFP30, UGT1A9, CACNA2D3, SPEG, INPP5B, TIMP1, TRIM68, EFHD1, IP6K3, PDZRN3, ITPKC, KLK4, DCLK3, ACTR1A, ANKZF1, LFNG, COL11A1, POGZ, BCL11B, TP53RK, MARCHF4, LRBA, SMAD7,
PRKAA1, ZRSR2, TCP1, DHX8, COL1A1, EPHA3, C2CD4A, PRDM14, PYGM, VAT1, PRKAR1B, ABCF1, GLIS3, ZDHHC2, ITM2B, HSPH1, FABP5, TUT1, YDJC, RBKS, BSPRY, GLI3, CH25H, GLRA1, JADE3,
PXDNL, VPS4B, CCNB1IP1, CBFA2T3, IKZF2, CPSF3, CYP46A1, PTAFR, GLDC, ZFP42, TRIM59, PDK3, ANXA9, OSGEP, ADAM19, ZNG1E, RAB33B, PITRM1, MT4, MYO1C, TDO2, EPHB1, NOTCH2, ZNF552, SLC8A1,
ITIH1, CDKL3, ZNF830, DNER, CYP2C9, RNF185, ZC3HC1, MSMO1, PNLIPRP2, TIMM9, SCYL3, AK6, CHPF, ARHGAP5, SMAD9, THAP7, MECOM, BRF1, XRCC3, SUCLG1, SP110, MYH1, RNF151, NR5A2, ZNF461,
RAB4B, TCEA3, GLRX2, SLC46A1, AOPEP, KIF9, RFPL4AL1, MAN2B2, AFP, CHD7, KYNU, FAM90A1, TPT1, PRKG1, HADHA, ARID2, CYB5B, UBE2Z, EIF2AK4, ADAM30, ZNF430, CYP7A1, TOE1, TRIM43, STX3,
KCMF1, PRKG2, EWSR1, COL5A1, FST, SMYD2, AURKC, ZNF114, KLF6, CYP27B1, GUCY2D, FLG2, PNKP, ZBTB1, SMAD5, TRIM61, PDZRN4, G6PC1, SP4, ZC4H2, HSCB, MYO15A, SLC6A3, MAP3K19, ZMYM5,
ABCA3, ERCC3, ITSN2, CDHR3, LPP, ST8SIA2, LAMC2, USP21, ZNF33A, UBE2E2, KIT, ZNF354A, SPARC, ZNF428, SNX30, EBF2, DHX57, EGLN1, STK4, KCNIP1, RING1, ITPA, ZNF823, MELK, NTRK1,
ADPGK, SLC24A2, LIPI, KMT2D, ACBD7, VARS2, MCTP1, FCSK, NOX1, PSMC4, CD93, PCDHGC5, STING1, GNAI1, FASN, ADAMTS19, BRIP1, ABCA12, OSR1, RNF11, RASA2, CDHR4, ZKSCAN5, UBE2I, CDHR2,
XAF1, ZFP36L1, ZNF721, ATP13A4, ADGRE2, LRP1B, GAD1, ZNF141, ASH1L, CREG1, ACCS, GALNT16, GATA3, FDPS, PDE1A, RIGI, F10, ZNF517, PCDHA12, ZNF586, DHX9, DAGLB, MCEE, TUBA1A, CYP2S1,
GET3, PPP4C, MARCHF7, DNM3, PLA2G4F, LIMCH1, ATAD5, MVK, MTARC2, PLCL1, DNAJC27, MAN2A1, ZNF791, TENT4B, USP32, ABCG5, ANOS1, TRIM3, ATRX, CDK20, CYP27A1, SNX1, ADAM12, RPL37A, ZSCAN16,
NLRX1, ME3, AADAT, ZFP41, HSP90AB1, ZNF345, ZBTB33, NRP1, PJA2, FBLN2, ETNK1, NUDT18, CSNK2A2, VPS18, CD34, KIF4A, IRF2BPL, OGFOD1, DDAH1, TAP2, GALK2, ARHGEF5, DIS3L2, ZFP14, TRIM65,
MARCHF3, TAB3, TRIM13, SNAI2, CDH1, NLRP11, NT5C3B, BCO1, ZNF436, PRTFDC1, DNMT3L, POLA1, DMAC2L, ASAP2, KNG1, FADS1, AASDHPPT, HSPE1, RAB43, THAP2, RNF103, SIRT2, ADAMTSL5, KIF11, ZNF219,
TEC, MBTD1, PPP3CB, GTPBP2, UTY, MSRB3, RHOG, HCN2, DNTT, AK8, ZFP69B, ZFPM1, USP51, CAPN13, TC2N, HADHB, UBE2L3, MAT2A, ADAM32, GNA15, OGT, CYP26C1, ZNF572, AEBP2, RSPO2,
SP5, FRMPD2, ZFY, NADK2, GNAL, SALL1, MYO1D, CAT, SMARCA1, UGT2B7, ZC3H13, ZIM3, UBA5, TNNI3, TGM1, ERCC2, CFI, ARFGAP1, SPAST, NKIRAS1, RFPL3, GNA13, MTR, EFCC1, GPNMB,
ZFHX2, TRMT1, UBR3, GTSF1L, PLSCR3, ZNF706, ZSCAN4, HSPG2, PHC2, DDX10, RFC2, BRAP, ZNF682, TRIM40, APEX2, CSK, FAT4, ZNF580, IMPA1, COQ6, NANOS1, NLRP13, ERCC6, ZNF274, MARCHF8,
APOA2, CNDP1, TUBG1, PFKFB4, PDXP, TPH1, IRGM, HTR1B, MAP2K3, XRCC5, CHRNA4, ARFGAP3, ZCWPW1, FBH1, PYGO2, SLIT2, ZNF812P, RAB3A, NUDT19, CAMK2B, SEPTIN2, VEZF1, DDX53, SUV39H2, ACBD4,
ADCY1, ADAM8, ATP13A3, AIRE, ADAMTS6, ERCC5, PRKAG3, CASZ1, MCMDC2, BNC2, NUDT14, RFPL1, BMP4, SNX25, MAP4K3, ADAM23, EP300, PGM1, EGR2, GSPT1, STK11, FGG, SLC25A24, HMGCLL1, CPN1,
NRK, PHF1, ZNHIT3, ADAMTS7, PRDM1, CHSY3, PPAT, PHC3, RAB21, MT2A, PPARD, OCM2, ITGAV, ARL4D, AMZ1, ZNG1C, CAMKK2, F11, PITPNM1, RS1, MYO7A, ACADL, DDX56, UBR7, FKBP10,
CRABP2, ADH1A, UGT2B15, BKGD, ARHGAP35, ZNF224, GPT2, CP, RHOBTB2, ZFYVE26, HIVEP3, HRG, CYP4F8, ALKBH8, RFC5, ZC3H12C, ATP2A2, HAO2, ZDHHC19, ZNF737, SLIT3, KIF5A, GAL3ST3, PLCB2, ARL8B,
UNC13A, LVRN, ZBED5, ZNF85, NARS1, CYB5D1, MAZ, PADI2, ADAMTS10, RNF167, PRKCA, ENPP1, CRELD2, IRAK2, COL9A1, NSF, ERBB3, ZNF189, SYT1, SHARPIN, ACMSD, ZNF619, ACO1, ZC3HAV1, RIT1,
PPOX, PARP1, FTO, ASTL, ZNF322, GALNTL5, MAPKAPK2, ADPRM, GNL3L, PCDHA6, RAB5C, NEURL1, LRSAM1, S100A12, LANCL1, B4GALT2, ALPL, DDX41, MAP3K15, ATL3, BRF2, MSH6, LHX2, COMMD3-BMI1, WIPI1,
RTCB, ZBTB48, ZNF214, ZFP92, NEIL1, CA6, THY1, ROS1, NT5C3A, PIM3, GTF2F2, CYP19A1, NFXL1, BCR, MARK1, ITGA6, FKBP8, MSL2, FSCB, KAT6B, MYLK, PRG2, CYP27C1, APOBEC2, SAP30,
DIRAS1, POLL, ZNF841, ZRANB1, HCN4, ZNF862, TIMM13, CIITA, FUS, FABP4, CHN2, CASQ2, DAPK1, MOV10L1, CYP2A7, DAB2IP, ITGA5, PLCH2, ARSK, DTNB, ZBTB49, HBQ1, ZNF429, GAD2, MUTYH,
HRH1, KLF1, ISL2, ZKSCAN4, FDX2, PLD6, MYH3, HCN3, ADCK1, ADAM20, ZC3H6, CHKB, MAP2K7, SMYD5, POLQ, ZNF396, ITGAL, DNAJC21, SYT13, HLTF, KMT2C, VTN, RPS6KL1, HERC2, ENPP4,
ANAPC11, NR2C1, SDHD, PCDH19, SCEL, ERBB4, TTC3, SLC1A3, FLT4, PPM1F, FFAR4, SEPTIN6, FOXP1, SRPK3, MTPAP, SP140, CHTF18, KIF5C, RNF180, RASGRP2, CPSF4, PRPS1L1, PRKAR2B, TRIM38, DOHH,
ACY1, ANTXRL, HSP90AA1, SP2, CDKL4, SAT1, VRK3, UBE2D1, CLPX, MCCC1, AGAP3, TADA2A, PKN2, FKBP7, EIF2AK2, ZNF182, ZNF410, PCDHB6, RASL12, BRD1, ZNF474, ZNF860, ISCA1, ARSD, EXTL2,
CANX, OVOL2, OLA1, HBG2, GTF2B, CHD5, RHEB, CAPN1, KSR2, ZMYM4, ZNF227, YES1, PDS5B, PHF3, MIOX, SEC14L2, RND1, ZNF789, P4HA2, DYRK3, DPF2, ZNF735, ZNF587B, DDX42, RAC3,
CAPN12, ACACB, ABCB8, UMODL1, MMP25, ZBTB3, DTNA, AMPD2, CRELD1, ZNF217, NMRK2, NLRC5, RAB42, TNNI1, JAZF1, PEX2, ZC3H4, NR2F6, MAP3K7, ZNF431, NINL, ENO1, AZU1, ARIH2, NPEPL1,
APTX, GIMAP7, PCOLCE2, ZNF658, ZNF775, JAK3, TUBB3, ZNF320, ZNF695, HGD, ABCA10, DNMT1, PDE3B, HYOU1, PCDHA11, FAM170A, APCS, ARF5, ZNF728, NADK, DRD4, SYN3, XPA, SLIT1, AGO2,
BMP1, RNF149, GPR143, ZNF536, MTARC1, CHRD, RPL37, DDX1, PAPPA2, DDX17, RAB39A, NEIL3, GRM7, SNX8, PROZ, RFPL4A, ZNF185, PRMT3, MAGI3, YBEY, CAMK1D, SMYD1, RAB5B, NDUFS1, MX2,
ZFHX4, WRN, SMC1B, GOLPH3L, TRIM44, DNAJA2, SYT7, FGFR2, IARS1, MKNK1, PFAS, CBLB, WTIP, GALNT18, CYP2R1, DRG1, CA3, STK39, KIF20A, TRIM46, UBA6, ACSM2A, ATP8B3, CDK18, CSGALNACT2,
RAB28, OSGEPL1, ZNF148, BMPR1A, SMC6, PACSIN3, FEZF2, TRAF2, HIPK4, RNF213, ZRANB3, ZIK1, CLK2, EDEM3, ZNF83, YARS1, RNASEH1, RASL10B, TBC1D8B, HPCAL4, C1S, CSH1, ACLY, AACS, COQ7,
GYG1, EBF4, ZEB2, ZNF638, PHYH, HMGCL, POLR3B, ACVRL1, STK3, USP49, LARS1, BMPR1B, PRDM13, ISCA2, ZNF573, ZBTB8B, ZNF226, ZNF512B, ZNF544, UBE2G1, ZSCAN31, ZNF239, NECAB1, CGRRF1, AIF1,
NCALD, ACSM1, SEPHS2, SEMA5A, SNCB, RARB, EIF2AK3, RNF4, ACSBG2, RHO, ZNF577, MORC2, THAP3, DPYD, CYP21A2, ZIC5, CYP51A1, TESC, CALR3, FIGNL1, CIB2, CIB3, CILK1, ZFYVE19, CDC34,
CHD6, RNF2, RSF1, ZNF530, PAPSS1, SH3PXD2B, IL1A, TRIM73, ESYT1, PMPCB, DYSF, ABAT, RFNG, ADAMDEC1, MOCS1, CPD, SGIP1, FOXK2, ALK, PIAS3, GCM2, TRAF1, CSRP3, PLS3, RNFT1,
PCDHB13, MATN2, VCAN, ERCC6L, ADAM7, CHRNA3, TAX1BP1, PRDM6, ASXL2, PRDM2, PPP2CA, DDX47, PCDHB9, UBOX5, ADAMTS17, BCL6, HBZ, CACNA1H, THAP10, ALOX15, ZC3H7A, DHH, ZBTB7B, RTCA, KIF26B,
GCHFR, CA5B, ACAP3, AICDA, ROCK2, AFG3L2, ZBTB2, ZNF100, CPS1, TUBA3E, MIEF1, SMAP2, CGREF1, MMEL1, POLB, ZSCAN25, TRPC1, LATS2, PCDHB11, TRIM4, TRIM27, ARAP1, ARSL, PDCD2, EPB42,
TRERF1, TYR, SHMT2, FMO3, PTGDS, KIF2A, FAT2, KHK, PGP, MAP3K14, CREBBP, ZSCAN29, UGT1A6, OAS3, HHIP, ZNF518A, PHF20L1, SLC5A7, ACSS3, TYRO3, MAPKAPK3, RHOF, CBLL2, RAD51D, PCDHGB5,
RC3H2, GALT, ZNF628, POMT1, PCDHA2, MOCOS, SPHK1, GDE1, COL2A1, GGPS1, ITGA4, HCCS, CALR, ZBTB11, ATP2A1, P2RY4, ENPP3, FTH1, HTR2C, ZNF787, DDHD1, DNAH11, PLA2G2A, ZNF516, BEX3,
PCDH11Y, DDR2, SPTBN2, ZC3H3, ZIC3, FAT1, KIF21B, MAP4K5, ZNF776, ENPP2, CACNA1D, ERAP1, ATP6V1B2, HPGDS, ZNHIT1, S100G, NUBP2, KAT5, SRPRB, RIMKLA, CSNK2A3, ZNF404, APOBEC1, CHD3, PRKDC,
CIB4, NTRK2, EXO5, ACOT7, SPON2, NPTX1, NSD1, AMHR2, ADAM21, RNF41, STK32C, EHD1, PLA2G12B, FSTL5, KLF8, CPA5, PDP1, PCDH8, CKMT2, ZNF655, ARL5A, FPGS, ZNF71, HELZ2, PPARA,
GNL3, ZNF770, SRCAP, ZNF347, RNF113B, ABCB7, NEK4, SUCLA2, ZNF316, MLKL, ZFP91, ZNF26, AKAP8, RRAGD, CHFR, CPM, PPM1E, VRK2, CNOT6L, POLM, TECPR1, ENPP5, DAPK3, AIFM3, ATL2,
RAP2C, NFU1, S100A5, APLP2, CDH20, GCDH, EIF4A1, PFKFB1, CNGB1, RABL2A, CXCL13, LPAR1, ELOF1, CSHL1, TAF2, STS, MTA1, MBD1, ZNF665, PLA2G4D, KCNJ8, RNF24, ITPKB, GPT, ADH1B,
ZNF605, MIB1, KDM6B, WIPI2, PROS1, AMDHD1, TRIM51, CDK5R1, MSTN, SYTL3, IRAK4, ZNF473, MTMR4, NR3C1, SPTBN1, BIRC8, MAP2K1, FASTK, CYP4A11, ZNG1B, PACSIN2, PYGO1, SNX32, MOB2, PCDHB15,
EFTUD2, ANXA1, MMP21, SAA1, ZCCHC3, VAV1, RHOD, ZNF367, OAS1, HSPA12B, PPM1A, DNAH1, TKTL2, SBK2, RSPO4, MYCBP2, IFIH1, TET1, ACTBL2, ACSL1, DSG3, PCDHA8, CDHR1, DGKI, ABCB9,
PDE6C, NOLC1, KCNJ10, PGLYRP2, ERN1, KMT2B, MYRIP, TF, NKD1, ZCCHC17, GDPD4, CYP8B1, AMPD1, ZNF550, SMPD3, CUBN, CRP, ARHGAP9, TIMP4, ILKAP, ZNF407, TCEA1, ZIM2, COL18A1, FLT1,
COL5A3, TRIM10, ACTR3B, TET2, ZNF234, NAV2, CSNK2B, FBXO5, RNF157, PPIP5K2, DGKK, TADA2B, PTK2, RIPK2, LMO7, NOS1, ZNF567, PNCK, ATAD3A, RANBP17, ARF3, CHUK, ZNF853, NUDT3, RAD51C,
TRAF7, UBE2K, HCK, IKZF4, ZNF79, ZNF329, IDH3G, RAB34, SYT10, SPARCL1, BIRC3, SUV39H1, EGFL6, MT-CO2, ZNF620, VPS41, PLCB1, HPDL, ACTR3C, UBE2D3, ZNF780B, PDK1, ZNF829, TRIM45, PLCB3,
LHX9, MBLAC2, FBLN7, CDK10, CHD1, PML, ETNPPL, VPS11, ZMYM2, NPR1, ASXL3, RUFY2, CALML6, PLEKHA3, GNL2, ZNF425, ZNF561, IVD, KIF16B, ZNF541, PYGB, MMP10, MCFD2, ZNF251, THOP1,
ZIC2, PRKCI, CYC1, MYL12A, FGF9, MRAS, GOT1L1, NUCB2, AOC3, DGKH, PMVK, LONRF2, ZFYVE27, POMK, PEX1, MAPK6, ANKIB1, BAZ2A, THBS3, HECTD1, MAPK10, PLCD1, MYH14, DSG1, LTF,
ZNRF1, LDB3, ZNF594, CGAS, CA13, PHF14, ZNF300, ZBTB32, CPQ, CA14, CDK15, SRC, RAPSN, P2RX6, CDKL1, WARS1, KDM4D, TSLIG1, MKRN2, PRKD3, CCT2, CHKA, ZNF836, CDKAL1, ADAMTS12,
CHD1L, CLXN, NUDT4, RBM4, ZNF574, KAT7, HPCAL1, RASA4, RBSN, ZNF229, ZNF169, OTOF, CDK8, SVEP1, RUVBL1, CYP4X1, POR, BMP7, PEX12, ZNF679, ZMAT3, EIF2B1, ZNF697, ZNF91, ZNF326,
TAF1, FHL1, CHDH, ACHE, CYP2C18, ZNF121, ZNF644, ALKBH1, AGAP11, PIP4K2B, L3MBTL2, ZNF675, HPD, SIK2, RUFY4, RAB31, CDH4, CAPS2, NOD1, ZC2HC1B, ZDHHC23, MYO18B, WNK1, OIT3, HS3ST5,
CASQ1, CDH11, AGFG2, PCDHGA8, TYRP1, RNF182, KDM1A, KIF18A, FAAP20, SNX31, PLCD3, ST13, ACSL5, AGFG1, ZC2HC1A, TSHZ3, EPHB3, PGM2L1, ACSM2B, ABCA2, CIAO3, P3H1, SH3RF1, ZNF445, PKD2L2,
DDX55, IDO1, RAB40A, LRPAP1, PLCZ1, PMPCA, HTR2A, LMX1A, RXFP1, CRB1, CRIP2, DNAH14, MYLK3, SPOCK3, MAPK11, HAGH, PDE7A, CCN6, SMOC2, ZNF257, CDK19, BPNT2, STEAP4, MOV10, SRL,
PARD3, PDE4B, KCNA4, PHF6, PDK4, NLRC3, USP4, RPS27A, ZNF713, ATP1A1, DUSP12, ZNF500, NRXN3, LIMD2, SRPK2, TUT7, MEP1A, FGD2, ZCCHC2, PSMC5, ANXA6, EPHA7, CABP2, YME1L1, TGM6,
REV1, QTRT1, ARHGAP29, RNF214, LENG9, PIK3C3, TK2, CIAPIN1, ZNF225, ZNF566, KDM2A, MATK, ZC3H10, THAP1, GALNT11, ZNF607, RAPGEF4, ZNF184, CABP7, SMARCA5, SCUBE2, DTX3L, EIF2S3, MPPE1, CRYL1,
PDCD5, ZFAND5, RABL3, MAP2K6, AIFM2, ZNF630, ABCA4, CCT3, MT1B, TRIM5, ZNF598, ZNF781, BIN2, MYH11, GRK6, PLEKHF2, ZNF681, MDP1, RPP21, RHOH, MIB2, S100A11, D2HGDH, ASPH, MUS81,
UBE2Q1, RNF208, TRIM50, PPP3CC, BRSK1, ASPHD2, TRIM49, ZNF124, SIRT5, KIF13A, RNF44, TGM3, ZNF414, STK38L, RNF215, ITGB7, ZNF687, ZNF469, S100B, NPTXR, SULF2, FIGN, TNKS, ZNF768, KATNAL1,
SYT17, CCL15, DARS1, THAP4, MTO1, KDM4A, PIM2, HLCS, GUF1, NEIL2, NEK11, CDK4, HACL2, ZNF317, ADPRS, ZNF667, CDHR5, ZNF205, UGT1A10, ABI3BP, RASEF, FBP2, ZNF14, PIM1, ZCCHC18,
SARS1, ZFP37, SALL3, SYT11, ZCCHC8, PREX1, P4HTM, ACVR1B, C2CD5, RNF26, YWHAB, PIK3CB, RNFT2, SLC3A1, CISD3, REPIN1, ETFDH, ZNF761, HEPH, SDS, AIFM1, NOTCH4, DSC2, ZNF70, ZBTB38,
PI4KA, RAD54B, ZCCHC4, EXTL3, PON3, ADAM2, MAP3K21, NECAB2, PANK2, MT1E, PF4, AMY2B, TWF1, TUBB2B, GAS6, CHSY1, MAPK12, APRT, CLEC7A, SGCA, SNX6, ST8SIA3, PHC1, CDKL5, CPA1,
LCK, CDH13, PCDHB3, ZNF622, JAG1, PIN1, OBSCN, ZNHIT6, ZNF354B, TRIM77, CCT4, ZNF268, NPEPPS, RP9, FGFR3, ZNF17, SRI, EYA4, TRPM7, RAB14, PCDHGB2, CABS1, SCD, ABCC5, KLF7,
CA8, HSPD1, CDH12, RAP2A, CA1, MMP26, DPF1, PNKD, CMPK1, NT5C1A, GPAA1, PCOLCE, APP, ATP7A, ALKBH2, MT1HL1, SIRT7, ZNF565, CSRP1, CELSR1, DBR1, KDM4B, LYAR, RBM5, GEM,
COX11, TK1, APOC3, ZNF43, CYP3A4, RUFY1, DNAH7, CABP1, SUCLG2, CRYAB, MOB3B, SMC2, TOR1B, KYAT3, GDA, GPC6, FAM20B, ANKMY1, ADAT1, IRGQ, FBXL19, SEPTIN14, PKD2, EPS15, RAB7A,
NOA1, SAMHD1, GK, ZNF90, GCH1, FREM2, NLRP4, ADH4, TRIM62, EXT2, ADAMTSL2, CHMP2A, EPRS1, TRIM31, CBR3, ZNF22, BNC1, HELLS, ZMAT1, COL3A1, RAI1, FANCL, GNAI3, RAB41, DNMT3B,
LHX3, CHPT1, GIMAP5, SYK, CDH23, OXSR1, NR2E3, ADPRHL1, EFCAB14, SOBP, GBP6, IDI1, UBE2R2, PSD2, ZNF133, HBB, PGM3, KCNJ1, PLA2G4A, DDX60, GIMAP1, PCDHB12, AGMAT, CARS2, SETMAR

Link: http://amigo.geneontology.org/amigo/term/GO:0043167
